cell projection
Bos taurus, Gene Ontology annotations

A prolongation or process extending from a cell, e.g. a flagellum or axon.

Identifier: GO:0042995
Synonyms: cellular projection
Parent terms: is a cellular anatomical structure
Child terms with annotated genes: plasma membrane bounded cell projection (1541); stereocilia tip-link density (1)
Aspect: cellular component
Further genes annotated only to more specific terms: 1541
Evidence codes: ISS sequence or structural similarity

Genes annotated directly (2):
- CD44 (CD44 molecule): located in, ISS
- LAPTM4B (lysosomal protein transmembrane 4 beta): located in, ISS
